microRNA: hsa-miR-3681-3p
Species: Homo sapiens
Database: ENCORI (starBase), predicted sites supported by Argonaute CLIP-seq

Targets (1319):
ABCC5, ABHD17B, ABHD17C, ABI2, ABITRAM, ABL2, AC006064.6, AC012254.2, AC015813.2, AC022414.1, AC087721.2, AC098850.3, AC244197.3, ACTA2, ACVR1, ACVR2A, ADAM10, ADAM19, ADAMTS5, ADAR, ADCY2, ADCY6, ADNP2, ADORA2B, AEN,
AFAP1, AFF1, AFF4, AGAP1, AGFG2, AGO1, AGO2, AGO3, AGPAT3, AGRN, AGTPBP1, AK2, AK4, AKAP13, AKIRIN1, AKR7A2, AL035461.3, AL139300.1, AL139353.1, AL358113.1, ALCAM, ALDH4A1, ALG9, ALPK3, AMD1,
AMER2, AMMECR1L, AMOTL1, ANAPC15, ANGEL2, ANGPT2, ANK3, ANKFY1, ANKIB1, ANKRD12, ANKRD40, ANKRD49, ANKRD52, ANKS6, ANP32E, ANXA2, ANXA4, AP1G1, AP3M2, APAF1, APEX1, APH1B, APOLD1, APPBP2, APPL2,
AQP4, ARAP3, ARB2A, ARCN1, ARF3, ARF6, ARFGEF1, ARHGAP12, ARHGAP25, ARHGAP28, ARHGAP29, ARHGAP32, ARHGDIA, ARID2, ARID3A, ARID4B, ARID5B, ARK2N, ARL4C, ARL5B, ARL8B, ARMC8, ARNT2, ARPIN, ARRDC4,
ASAP1, ASF1B, ASH1L, ASPH, ATE1, ATL3, ATP2B1, ATP5MC3, ATP6AP2, ATP6V1A, ATP6V1H, ATP8A1, ATP9A, ATXN10, ATXN2, ATXN7L3, AVL9, B3GALNT1, B4GALT1, B4GALT3, BACE1, BAG2, BAK1, BAX, BAZ2A,
BAZ2B, BBC3, BBX, BCAP29, BCL11A, BCL2L1, BCL3, BCORL1, BEX3, BICC1, BLOC1S5, BLOC1S5-TXNDC5, BLTP1, BMI1, BMP2K, BMPR2, BPNT2, BRPF3, BRSK2, BRWD3, BTBD3, BTG2, BUB3, C19orf25, C1orf21,
C1orf52, C2CD2, C5orf24, C6orf120, C6orf132, CABLES1, CABLES2, CACYBP, CAND1, CANX, CAPN7, CAPZA1, CASC3, CAV1, CBFB, CBLB, CBX5, CCDC144A, CCDC149, CCDC50, CCDC6, CCDC88C, CCNG1, CCNJ, CCNK,
CCNT2, CCT2, CCT3, CD276, CD2AP, CD93, CDC14B, CDC42, CDC50A, CDCP1, CDH11, CDH24, CDH5, CDK5R1, CDKN2A, CDR2, CDR2L, CDS1, CDS2, CELF1, CEMIP, CEP192, CEP350, CFL2, CHD3,
CHTF8, CIPC, CIRBP, CITED2, CKAP4, CLASP1, CLCN6, CLIC4, CLK4, CLP1, CNN3, CNNM2, CNOT6, CNOT7, CNOT8, CNR1, CNST, CNTLN, COL3A1, COP1, COPB2, CORO1C, COX7B, CPD, CPEB2,
CPEB3, CPEB4, CPNE8, CPOX, CRAMP1, CREB1, CREB5, CREBL2, CREBRF, CREG2, CRLS1, CSE1L, CSF1, CSNK1D, CSNK2A1, CSRNP3, CSRP2, CTCF, CTDSP2, CTDSPL, CTDSPL2, CTH, CTSB, CTTNBP2, CTU1,
CXADR, CXCL2, CXXC1, CYB561D1, CYLD, CYP7B1, DAD1, DAP3, DAZAP2, DCAF12, DCAF4L2, DCAF7, DCBLD2, DCK, DCP1A, DCP2, DCPH1, DCUN1D1, DCUN1D4, DDAH1, DDHD1, DDI2, DDIT4L, DDX6, DENND1B,
DEPDC1B, DERPC, DGCR2, DGKE, DGKZ, DHCR24, DICER1, DIDO1, DIP2A, DIP2B, DIS3, DLAT, DLC1, DLG2, DLGAP1, DMD, DMKN, DNAAF9, DNAJB1, DNAJC13, DNM3, DOT1L, DPP10, DPY19L4, DPYSL2,
DPYSL5, DTX3L, DUS4L-BCAP29, DUSP5, DVL2, DYNC1LI2, DYNLL2, DYNLT1, DYRK1A, E2F3, E2F7, ECE1, EDA, EDEM3, EEF1A1, EEIG1, EEIG2, EFR3A, EGFR, EGR3, EHF, EIF1AD, EIF2B1, EIF2S2, EIF3F,
EIF4EBP2, EIF5, ELAVL2, ELF4, ELFN2, ELK3, ELL2, ELMO1, ELMO2, ELOVL4, ELOVL6, ELP6, EMC1, EMC8, EML1, EML4, EMP2, EN2, ENAH, ENTPD6, EP300, EPB41, EPHB1, ERCC1, ERG,
ERLEC1, ERRFI1, ESCO2, ETS1, ETV1, ETV5, EXOC5, EXOC8, EXOSC2, EYA4, EZH1, F3, FAABTP, FADD, FADS1, FAM133B, FAM13B, FAM177A1, FAM193B, FAM222A, FAM222B, FAM43A, FAM47E-STBD1, FAM53C, FAM78A,
FAR1, FAT4, FBLN5, FBRSL1, FBXL2, FBXL20, FBXO10, FBXO11, FBXO21, FBXO30, FBXO33, FBXW7, FCF1, FDFT1, FEM1B, FGD6, FHIP2A, FIGN, FLNA, FLRT3, FLVCR1, FN1, FNDC3A, FOSB, FOXB1,
FOXO1, FOXO3, FOXP2, FOXP4, FOXQ1, FRYL, FTO, FUBP1, FUBP3, FXYD6, FZD3, FZD7, G0S2, G6PC3, GAB1, GABBR2, GAD2, GALC, GALNT11, GALNT3, GALNT5, GALNT7, GAREM1, GARRE1, GATA2,
GATA3, GATA6, GATAD2A, GBP3, GCA, GCC1, GCC2, GCNT2, GDA, GDF11, GDF15, GFOD1, GFPT1, GFPT2, GGA2, GK5, GLCCI1, GLS, GLTP, GLUL, GMPS, GNA12, GNA13, GNB5, GNG12,
GNS, GOLGA8A, GOLGA8B, GOLGB1, GOLM1, GOPC, GPAM, GPATCH2, GPNMB, GPR161, GPR174, GPR180, GPS1, GPX8, GRB10, GRB2, GRIA4, GRIN2D, GRIN3A, GRK4, GRPEL2, GSK3B, GSPT1, GSR, GTPBP10,
GUCD1, GXYLT1, H3-3B, H3-5, HACD2, HAS2, HBEGF, HBS1L, HDHD2, HDIP1, HEATR5A, HECTD1, HEG1, HERC2, HGSNAT, HIC1, HINT3, HIP1, HIPK1, HIPK2, HIPK3, HMBOX1, HMGA2, HMGB3, HMGN3,
HMOX1, HNRNPA0, HNRNPF, HNRNPH1, HNRNPH2, HNRNPLL, HOXA10, HOXA13, HOXA5, HOXA9, HOXB8, HOXC6, HSPD1, HYCC2, HYOU1, IBA57, ID2, ID3, IDS, IFT80, IGSF3, IKZF2, IL16, ILRUN, INO80D,
INTS11, IPMK, IPO7, IPO9, IRF4, IRS1, IRS4, ISL1, ISLR, ITGA2, ITGA5, ITGB1, ITPRIPL2, ITSN2, JAG1, JAM3, JAZF1, JCHAIN, JMJD1C, KAT6A, KATNBL1, KCNAB1, KCND2, KCTD20, KDM3A,
KDM7A, KIAA0232, KIAA1191, KIAA1549L, KIF13A, KIF1B, KIF3A, KIF5B, KIF5C, KIRREL1, KITLG, KLC1, KLF3, KLF4, KLHL21, KLHL3, KLHL31, KMT2A, KMT2C, KMT2E, KPNA3, KPNA4, KPNA5, KPNA6, KPNB1,
KSR1, LAPTM4B, LARP4, LASP1, LATS1, LBH, LCOR, LDB2, LDLR, LETM1, LETMD1, LGALSL, LGR4, LIFR, LIMK1, LIN28B, LIN54, LIPT2, LITAF, LMBR1L, LMNB1, LMTK2, LONP2, LONRF1, LONRF2,
LOX, LOXL2, LPCAT1, LPGAT1, LRATD2, LRRC1, LRRC58, LRRC8B, LSAMP, LSM1, LSM12, LSM14A, LSM8, LTBP1, LUM, LUZP1, LYPD3, LYSMD3, LZTS3, MACROH2A1, MAGI3, MAK16, MAN2A1, MAN2A2, MAP2K4,
MAP3K1, MAP3K2, MAP3K3, MAP3K9, MAP4, MAP9, MAPK1, MAPK14, MAPK6, MARCHF5, MARCKS, MARK1, MARVELD2, MBOAT2, MBTD1, MCF2L, MDM4, MDN1, MED13, MED13L, MED14, MEIS2, MET, METTL14, MFHAS1,
MGAT1, MGAT4B, MIEF1, MIER2, MIER3, MINPP1, MKNK2, MLLT10, MLXIP, MMD, MME, MMGT1, MMP16, MMS22L, MN1, MNT, MOB1B, MOB3A, MOSMO, MPPED2, MRI1, MRPL30, MRPL32, MRPL42, MSANTD4,
MSI2, MSL1, MSTO1, MTCL2, MTDH, MTHFD2, MTMR2, MTMR4, MTR, MTSS2, MTURN, MTX3, MVB12B, MXI1, MYBL1, MYH10, MYO1B, N4BP1, NAA50, NAB1, NABP1, NAP1L2, NAV2, NCAM1, NCOA5,
NCOA7, NDC1, NDST1, NEBL, NECTIN4, NEDD1, NEDD4, NEK6, NEK7, NEURL1B, NEURL4, NF1, NFAT5, NFE2L2, NFIA, NFIB, NFIL3, NIBAN1, NKTR, NKX3-1, NKX3-2, NLN, NMD3, NOL4, NOL9,
NOP2, NOTCH1, NOVA1, NPAT, NPEPPS, NPTX1, NPY1R, NR1D2, NR2F2, NR3C1, NR5A2, NRARP, NRBF2, NREP, NRGN, NRP2, NRXN1, NSD1, NSD2, NSD3, NTRK2, NUDT21, NUP210, NUP43, NUP58,
NUS1, NUSAP1, NXF1, NXT2, OAF, OLA1, ONECUT2, OPCML, OPLAH, ORC5, OSTF1, OTUD4, OTULIN, OXCT1, PAFAH1B1, PAICS, PAIP2, PALM2AKAP2, PALS2, PANK1, PANK3, PAPOLA, PAPPA, PAQR3, PAQR5,
PARD6B, PAX9, PCDH9, PCNX1, PCTP, PDE3A, PDE3B, PDE7B, PDE8B, PDGFRA, PDHX, PDIA5, PDK1, PDK4, PDPK1, PDPN, PDS5B, PEAK1, PEDS1-UBE2V1, PEG10, PEX26, PFKFB4, PFKM, PGM2L1, PGR,
PHACTR2, PHAF1, PHB1, PHF10, PHF20, PHF6, PHGDH, PHLDA2, PHLPP2, PIGK, PIK3CA, PIK3R1, PIKFYVE, PIM1, PIP4K2A, PISD, PITHD1, PJA2, PKIA, PKN2, PKP4, PLA2G15, PLAGL1, PLAGL2, PLCH1,
PLCL2, PLEKHB2, PLEKHH1, PLK2, PLPP3, PLXND1, PNISR, PNKD, PNPO, PNRC2, POFUT1, POGZ, POLDIP3, POLE3, POLR1A, POLR1F, PON2, POPDC1, POU2F1, POU3F2, PPARG, PPARGC1B, PPIF, PPIG, PPM1A,
PPM1E, PPME1, PPP1CC, PPP1R21, PPP1R9A, PPP2R1B, PPP2R2A, PPP2R3A, PPP4C, PPP4R1, PRICKLE1, PRKCB, PRKX, PRPF19, PRR12, PRRC2C, PRRG1, PSD3, PSEN1, PTAR1, PTBP3, PTGFRN, PTPN3, PTPN4, PTPN5,
PTPN9, PTPRB, PTPRT, PXN, QKI, RAB11FIP1, RAB12, RAB27A, RAB34, RAB3B, RAB6B, RABEP1, RAD18, RALGAPA2, RAP1B, RAP2A, RAPGEF2, RARS1, RASAL2, RASEF, RASGEF1B, RASGRP3, RB1, RBBP5, RBFOX1,
RBM12B, RBM24, RBPJ, RBSN, RBX1, RCAN2, RCAN3, RCHY1, RDX, REEP2, RELT, RERE, RESF1, RETREG1, RETREG3, REV3L, RFC5, RFX3, RGMB, RGS1, RGS2, RHOJ, RIC1, RICTOR, RIMS3,
RIN2, RIPOR2, RMND5A, RND3, RNF103, RNF111, RNF125, RNF139, RNF141, RNF144A, RNF144B, RNF146, RNF182, RNF217, RNF38, RO60, ROCK2, ROR1, RORA, RPL37, RPN1, RPN2, RPS24, RPS6KB1, RPUSD4,
RRAGD, RRAS, RREB1, RRM2B, RSBN1, RSBN1L, RTKN2, RTN4, RUFY3, RUNX1, RUNX1T1, RYBP, SALL4, SAMD10, SAMD12, SAR1A, SAR1B, SASH1, SBF2, SCAF11, SCAMP3, SCAMP5, SCD, SDE2, SEC22A,
SEC24A, SEC61A1, SEMA6A, SEMA7A, SEPTIN7, SERBP1, SERINC3, SERTAD2, SESN2, SESN3, SET, SETD7, SF3B3, SFRP1, SFXN2, SGMS1, SGPP1, SH3PXD2A, SH3PXD2B, SH3RF1, SHANK3, SHH, SHOC2, SHQ1, SIK1,
SIN3A, SIRT1, SKIDA1, SLC11A2, SLC16A1, SLC17A5, SLC24A1, SLC25A40, SLC26A2, SLC29A1, SLC30A1, SLC30A6, SLC35B1, SLC35F1, SLC35F6, SLC36A1, SLC38A7, SLC39A10, SLC39A13, SLC5A3, SLC60A2, SLC6A6, SLC6A8, SLC7A1, SLC7A11,
SLC7A2, SLC9A7, SLF2, SLFN5, SLIT1, SLIT2, SLK, SMAD2, SMAD4, SMAD5, SMARCA2, SMC2, SMG1, SMIM14, SMURF2, SNAP23, SNAP25, SNRNP27, SNRPN, SNX12, SNX16, SOCS5, SOCS6, SORL1, SOWAHA,
SOX6, SP1, SP2, SPATA2, SPG21, SPIDR, SPOP, SPOPL, SPPL3, SPRY2, SPTBN1, SPTLC2, SPTY2D1, SREK1, SRP19, SRP9, SRPK2, SRSF1, SRSF6, SRSF9, SS18, SSH1, SSR1, ST6GALNAC3, ST8SIA3,
ST8SIA5, STAM, STARD4, STARD7, STBD1, STEAP2, STIM2, STIMATE, STK24, STK35, STK38, STK38L, STK39, STOM, STON1, STOX2, STRAP, STRN4, STX3, STX7, STXBP6, SUCO, SUMF1, SUMF2, SUPT7L,
SURF4, SUSD1, SUSD6, SUZ12, SV2A, SYDE1, SYNRG, SYT1, SYT4, SZRD1, TACC1, TAF1, TAOK1, TBC1D12, TBC1D13, TBC1D32, TBC1D9B, TBCC, TBR1, TBX3, TCEA1, TCF4, TCIM, TDP1, TDRP,
TEAD1, TENT4B, TET1, TEX2, TFDP2, TGFBR1, TGFBR3, TGIF2, TGOLN2, THAP1, THRB, THSD4, TIA1, TICAM2, TIMP2, TINAGL1, TJP2, TLK2, TLNRD1, TMBIM6, TMC7, TMCC1, TMCC3, TMED3, TMED5,
TMED7-TICAM2, TMEM106B, TMEM123, TMEM151B, TMEM161B, TMEM167A, TMEM170B, TMEM178B, TMEM39A, TMEM41B, TMEM64, TMEM68, TMEM9B, TMOD2, TMSB10, TMT1A, TMTC2, TMX1, TNFAIP3, TNKS, TNKS2, TNPO1, TNRC18, TNRC6A, TNRC6B,
TNS3, TOLLIP, TOMM22, TOR1AIP2, TOR1B, TOX4, TP53I13, TPD52L2, TPM1, TRABD, TRAPPC4, TRAPPC8, TRIM23, TRIM4, TRIM59, TSC1, TSPAN12, TSPAN13, TSPAN6, TSPYL1, TSPYL5, TTC17, TTC3, TTC9, TTN,
TUB, TUBA1B, TUBA1C, TUFM, TULP4, TUSC3, TXNDC5, TXNIP, UAP1, UBA6, UBE2D1, UBE2E2, UBE2E3, UBE2G2, UBE2N, UBE2V1, UBE2Z, UBE3A, UBE4A, UBN2, UBR1, UBR5, UBXN7, UGCG, UHMK1,
UIMC1, ULK1, UNC50, UNKL, URGCP, USF3, USP12, USP14, USP25, USP31, USP42, USP46, USP7, USP9X, UST, VANGL1, VAPB, VAV3, VCL, VEGFC, VGLL3, VPS13A, VPS13C, VPS4B, WASHC4,
WASL, WBP1L, WDCP, WDFY1, WDFY2, WDFY3, WDR36, WDR43, WDR6, WEE1, WIPF2, WNK1, WNT5A, WSB1, XPO4, XPOT, XPR1, XYLT1, YAP1, YIPF5, YPEL3, YWHAE, YWHAQ, YWHAZ, ZBTB18,
ZBTB20, ZBTB34, ZBTB35, ZBTB39, ZBTB44, ZC3H12C, ZCCHC24, ZDHHC17, ZEB1, ZFHX3, ZFHX4, ZFP36L1, ZFP36L2, ZFP82, ZFX, ZHX1, ZHX3, ZIC5, ZMAT3, ZMYM4, ZNF100, ZNF12, ZNF148, ZNF177, ZNF185,
ZNF24, ZNF304, ZNF329, ZNF385A, ZNF445, ZNF462, ZNF559-ZNF177, ZNF618, ZNF638, ZNF652, ZNF710, ZNF780B, ZNF789, ZNF800, ZNF805, ZNF81, ZNF84, ZYG11B, ZZZ3
